Organism: Mus musculus
Source: Alliance of Genome Resources disease annotations
Evidence codes: IEA electronic annotation

Associated genes (1):
- Pex1 (peroxisomal biogenesis factor 1): implicated via orthology, IEA based on PEX1 (Hsa)

Disease: Heimler syndrome 1
A peroxisomal biogenesis disorder that is characterized by sensorineural hearing loss, generalised enamel hypoplasia of the permanent dentition with normal primary dentition, and nail defects and has material basis in homozygous or compound heterozygous mutations in the PEX1 gene on chromosome 7q21.
Identifier: DOID:0080623
Synonyms: bilateral sensorineural hearing loss, enamel hypoplasia and nail defects; Deafness Enamel Hypoplasia Nail Defects; Hearing Loss, Sensorineural, With Enamel Hypoplasia And Nail Defects; Heimler syndrome; HMLR1; PBD1C
Parent terms: is a autosomal recessive disease; is a peroxisomal biogenesis disorder; is a sensorineural hearing loss; is a amelogenesis imperfecta; is a Malformed Nails
